# California encephalitis

Organism: Homo sapiens
Source: Enrichr library Rare Diseases GeneRIF ARCHS4 Predictions
Set type: genes associated with a disease
Resource: https://www.ncbi.nlm.nih.gov/gene/about-generif

Genes (200):
ABHD12, ABR, ACP2, ACP5, ADAMDEC1, ADAP2, ANPEP, ARHGAP31, ARHGEF10L, ARHGEF11, ARL8A, ATOSB, ATP6V0C, ATP6V0D1, ATP6V1B2, BASP1, C1QA, C1QC, C3AR1, C5AR1, CAPG, CAPZB, CCL2, CCR1, CCR5,
CD14, CD274, CD4, CD68, CD81, CDC50A, CHMP4B, CLEC5A, CLIP2, CMKLR1, CREG1, CSF1, CSF1R, CTIF, CTSB, CTSD, CTSL, CTSS, CTSZ, CYBB, CYFIP1, CYP1B1, CYP27A1, DAGLA, DKK3,
DNAJC5, DRAM1, EMILIN2, ENG, EPB41L3, FAM168A, FAM20C, FCER1G, FCGRT, FLVCR2, FOLR2, FPR3, FTL, FUCA1, GAS7, GASK1B, GDI1, GM2A, GNAI2, GNB1, GNS, GPR84, GRINA, GRN, HCK,
HEXB, HK3, HMOX1, IFI30, IFNGR2, IL13RA1, ITM2B, KCTD12, KIAA0930, LACC1, LAMP1, LASP1, LGMN, LHFPL2, LILRB2, LILRB4, LILRB5, LRP1, MAFB, MAN2B1, MAP1LC3A, MAP7D1, MARCO, METRNL, MGAT1,
MMP14, MMP9, MPEG1, MRAS, MS4A7, MVP, MYO5A, MYO9B, NAGK, NBL1, NCF2, NCS1, NDFIP1, NINJ1, NPC2, NPL, NPTN, NR1H3, NSG2, NUCB1, OGFRL1, OLFML2B, OPTN, OSCAR, PAFAH1B1,
PDCD1LG2, PDE4A, PFKFB3, PI4K2A, PICALM, PID1, PIK3R5, PILRA, PIP5K1C, PLA2G7, PLAUR, PLD3, PLEKHM2, PLEKHO2, PLXND1, PNPLA6, PPM1M, PPP1R18, PPP2R5B, PRKACA, PSAP, PXDC1, RAB35, RAB5C, RAB7B,
RASSF4, RGL1, RNASE1, RRAS, RTN4, RUSC2, SCARB2, SERINC1, SFXN3, SIGLEC1, SIGLEC9, SIRPA, SLAMF8, SLC15A3, SLC16A3, SLC36A1, SLC37A2, SLC43A2, SLC7A7, SLCO2B1, SPHK1, SPI1, SPTAN1, SQOR, SRC,
STAB1, TBC1D2, TCIRG1, TFE3, TGFBI, TIMP2, TLN1, TLR2, TLR4, TMBIM1, TMEM127, TNFRSF1B, TNS3, TOLLIP, TOM1, TREM2, TSPAN4, TTYH3, TWF2, TYMP, TYROBP, VNN1, VSIG4, WDR1, YWHAG
